NMI (N-myc and STAT interactor)
Homo sapiens, RegNetwork

Targets (22):
ANKRD13C-DT, BRCA1, EMILIN1, GCSH, HDDC3, HGS, IFI35, LSM4, MYC, MYCN, NECAP2, NMI, PSMA1, SNAPC5, SOX10, STAT1, STAT3, STAT4, STAT5A, STAT5B, STAT6, TUBA3C
